Organism: Homo sapiens
Source: Probes & Drugs

Targets (6):
- ALDH1A1 (aldehyde dehydrogenase 1 family member A1): biochemical pActivity 5.1
- ALOX15 (arachidonate 15-lipoxygenase): biochemical pActivity 4.8
- FBXO3 (F-box protein 3): biochemical pActivity 4.55
- KDM4E (lysine demethylase 4E): biochemical pActivity 4.85
- L3MBTL1 (L3MBTL histone methyl-lysine binding protein 1): biochemical pActivity 4.55
- TDP1 (tyrosyl-DNA phosphodiesterase 1): biochemical pActivity 4.75

Compound: PD233978
